Regulator: Fmr1 (fragile X messenger ribonucleoprotein 1)
Species: Mus musculus
Database: RegNetwork

Targets (4):
Cyfip1 Cyfip2 Pura Ubc
